# ERIBULIN

Organism: Homo sapiens
Source: Probes & Drugs

Targets (15):
- TUBB3 (tubulin beta 3 class III): inhibitor; drug target
- TUBA4A (tubulin alpha 4a): inhibitor; drug target
- TUBB2A (tubulin beta 2A class IIa): inhibitor; drug target
- TUBB1 (tubulin beta 1 class VI): inhibitor
- TUBB2B (tubulin beta 2B class IIb): inhibitor; drug target
- TUBA1B (tubulin alpha 1b): inhibitor; drug target
- TUBB6 (tubulin beta 6 class V): inhibitor; drug target
- TUBA3C (tubulin alpha 3c): inhibitor; drug target
- TUBB4B (tubulin beta 4B class IVb): inhibitor; drug target
- TUBB8 (tubulin beta 8 class VIII): inhibitor; drug target
- TUBA1C (tubulin alpha 1c): inhibitor; drug target
- TUBA1A (tubulin alpha 1a): inhibitor; drug target
- TUBA3E (tubulin alpha 3e): inhibitor; drug target
- TUBB4A (tubulin beta 4A class IVa): inhibitor; drug target
- TUBB (tubulin beta class I): inhibitor; drug target
